# Meckel syndrome 13

Organism: Xenopus tropicalis
Source: Alliance of Genome Resources disease annotations
Evidence codes: IEA electronic annotation

A Meckel syndrome that is characterized by occipital encephalocele, polydactyly, polycystic kidneys, micrognathia, contractures, and perinatal lethality and that has material basis in homozygous or compound heterozygous mutation in the TMEM107 gene on chromosome 17p13.

Associated genes (1):
- tmem107 (transmembrane protein 107): implicated via orthology, IEA based on TMEM107 (Hsa)

Identifier: DOID:0080253
Synonyms: Meckel syndrome, type 13; MKS13
Parent terms: is a autosomal recessive disease; is a Meckel syndrome; is a polycystic kidney disease; is a polydactyly; is a Encephalocele
